Organism: Homo sapiens
Source: Harmonizome dataset DisGeNET Gene-Disease Associations
Set type: disease
Association: gene-disease associations curated from genetic association studies
Measurement: genetic association by data aggregation from genome-wide association and other genetic association studies

Genes (79):
ACAN AKT1 AMACR APC ATM BAP1 BCL2 BRCA1 C11orf65 CCL2 CD274 CD34 CD6 CDC73 CDK4 CDKN2A CKMT2 COL2A1 COMP CPM DCN DYRK2 E2F4 FGFR1 FLCN
FRS2 FUZ GDNF HMGA1 HMGA2 HMGB1 HSPB8 IRF1 KCNH1 KLLN KRAS LEP LEPR LHFPL6 LPP LRRC3B LRRC4 MAZ MDM2 MEN1 MIPEP MLANA MSRB3 MSTO1 NFIB
PDPN PIK3CA PLAG1 PRKCZ PTEN PTH PYGM RASGRF2 RB1 SDHB SDHC SDHD SEC23B SETBP1 SIRT6 SMUG1 SPIN1 SPP1 SQSTM1 STAT5A STAT5B TAF1 TBXT TP53 TPRG1
UCP1 VANGL1 VANGL2 ZSWIM6

Gene set: Lipoma
A benign, usually painless, well-circumscribed lipomatous tumor composed of adipose tissue. (Experimental Factor Ontology, EFO_0000759)
Link: https://www.disgenet.org/browser/0/1/0/C0023798
